# phosphoglycerate dehydrogenase activity

Organism: Danio rerio
Source: Gene Ontology annotations
Aspect: molecular function
Evidence codes: IBA biological aspect of ancestor; IEA electronic annotation

Catalysis of the reaction: 3-phosphoglycerate + NAD+ = 3-phosphohydroxypyruvate + NADH + H+.

Genes annotated directly (1):
- phgdh (phosphoglycerate dehydrogenase): enables, IEA; IBA

Identifier: GO:0004617
Parent terms: is a oxidoreductase activity, acting on the CH-OH group of donors, NAD or NADP as acceptor
